# cranioectodermal dysplasia 2

Organism: Rattus norvegicus
Source: Rat Genome Database disease ontology annotations
Evidence codes: ISO sequence orthology

A cranioectodermal dysplasia that has material basis in compound heterozygous mutation in the WDR35 gene on chromosome 2p24.

Genes annotated directly (2):
- Wdr35 (WD repeat domain 35): ISO from OMIM; ISO from ClinVar PMID:16199547; ISO PMID:22987818
- Spag17 (sperm associated antigen 17): ISO from ClinVar

Identifier: DOID:0080804
Synonyms: CED2
Parent terms: is a cranioectodermal dysplasia
